Organism: Mus musculus
Source: Gene Ontology annotations
Aspect: molecular function
Evidence codes: IBA biological aspect of ancestor; IDA direct assay; IEA electronic annotation; IMP mutant phenotype; ISO sequence orthology

Genes annotated directly (4):
- Gk: enables, IDA PMID:16105550; IMP (occurs in liver) PMID:16105550; IMP (occurs in metanephros) PMID:16105550; IMP (occurs in brown fat) PMID:16105550; 11 more
- Gk2: enables, IEA; IBA
- Gk5: enables, IDA PMID:28607088; IEA; IBA
- Gykl1: enables, IEA

GO term: glycerol kinase activity
Catalysis of the reaction: ATP + glycerol = sn-glycerol 3-phosphate + ADP + 2 H+.
Identifier: GO:0004370
Parent terms: is a kinase activity; is a phosphotransferase activity, alcohol group as acceptor
